GO term: cornification
Species: Bos taurus
Database: Gene Ontology annotations
Description: A type of programmed cell death that occurs in the epidermis, morphologically and biochemically distinct from apoptosis. It leads to the formation of corneocytes, i.e. dead keratinocytes containing an amalgam of specific proteins (e.g., keratin, loricrin, SPR and involucrin) and lipids (e.g., fatty acids and ceramides), which are necessary for the function of the cornified skin layer (mechanical resistance, elasticity, water repellence and structural stability).
Identifier: GO:0070268
Parent terms: is a programmed cell death; part of keratinization
Aspect: biological process
Evidence codes: IEA electronic annotation

Genes annotated directly: involved in, IEA (5):
CERS3 KRT1 KRT10 KRT2 TGM1
